Phenotype: Red-green dyschromatopsia
Species: Homo sapiens
Database: Human Phenotype Ontology gene annotations
Description: Difficulty with discriminating red and green hues.
Identifier: HP:0000642
Synonyms: Dyschromatopsia with red-green confusion; Red green color blindness; Red green colour blindness
Parent terms: is a Dyschromatopsia
Child terms with annotated genes: Deuteranomaly (1); Protanopia (1); Protanomaly (1)

Genes with this phenotype in their diseases (12):
- NDUFS2 (NADH:ubiquinone oxidoreductase core subunit S2): Leber Hereditary Optic Neuropathy, Autosomal Recessive  2 (OMIM:620569, 3/3)
- FGF14 (fibroblast growth factor 14): Spinocerebellar ataxia type 27A (ORPHA:98764, occasional)
- C1QTNF5 (C1q and TNF related 5): Late-onset retinal degeneration (ORPHA:67042, occasional)
- FOXC1 (forkhead box C1): Isolated aniridia (ORPHA:250923, frequent)
- TRIM44 (TRIM family member 44): Isolated aniridia (ORPHA:250923, frequent)
- AFG3L2 (AFG3 like matrix AAA peptidase subunit 2): optic atrophy 12 (OMIM:618977, 1/1)
- NR2E3 (nuclear receptor subfamily 2 group E member 3): retinitis pigmentosa 37 (OMIM:611131)
- MFSD8 (major facilitator superfamily domain containing 8): macular dystrophy with central cone involvement (OMIM:616170, 4/5)
- OPA3 (outer mitochondrial membrane lipid metabolism regulator OPA3): Autosomal dominant optic atrophy and cataract (ORPHA:67036, occasional)
- PAX6 (paired box 6): Isolated aniridia (ORPHA:250923, frequent)
- ACO2 (aconitase 2): optic atrophy 9 (OMIM:616289, 2/2)
- OPA1 (OPA1 mitochondrial dynamin like GTPase): optic atrophy with or without deafness, ophthalmoplegia, myopathy, ataxia, and neuropathy (OMIM:125250); autosomal dominant optic atrophy, classic form (OMIM:165500)

Further genes annotated to more specific terms (3):
- CACNA1F (calcium voltage-gated channel subunit alpha1 F)
- OPN1LW (opsin 1, long wave sensitive)
- OPN1MW (opsin 1, medium wave sensitive)
